# acid-thiol ligase activity

Organism: Mus musculus
Source: Gene Ontology annotations
Aspect: molecular function
Evidence codes: IEA electronic annotation; ISO sequence orthology

Catalysis of the joining of an acid and a thiol via a carbon-sulfur bond, with the concomitant hydrolysis of the diphosphate bond in ATP or a similar triphosphate.

Genes annotated directly (2):
- Sucla2 (succinate-Coenzyme A ligase, ADP-forming, beta subunit): contributes to, IEA; ISO
- Suclg1 (succinate-CoA ligase, GDP-forming, alpha subunit): contributes to, IEA; ISO

Further genes annotated to more specific terms (27):
Aacs, Acsbg1, Acsbg2, Acsbg3, Acsf2, Acsf3, Acsl1, Acsl3, Acsl4, Acsl5, Acsl6, Acsm1, Acsm2, Acsm3, Acsm4, Acsm5, Acss1, Acss2, Acss3, Dip2a, Slc27a1, Slc27a2, Slc27a3, Slc27a4, Slc27a5,
Slc27a6, Suclg2

Identifier: GO:0016878
Parent terms: is a ligase activity, forming carbon-sulfur bonds
Child terms with annotated genes: fatty acid ligase activity (25); CoA-ligase activity (29)
